Relations of Homo sapiens STEAP3 in curated interaction databases, through Pathway Commons

STEAP3 interacts with ACBD3 (IntAct) [PMID 23572552]; ANKFY1 (BioGRID) [PMID 34079125]; AP2B1 (BioGRID) [PMID 34079125]; APOA2 (BioGRID) [PMID 33961781]; ARF6 (BioGRID) [PMID 34079125]; ARL14 (BioGRID) [PMID 35844135]; ARL4C (BioGRID) [PMID 35844135]; ASPH (IntAct/BioGRID) [PMID 28514442, 33961781]; ATG9A (BioGRID) [PMID 34369648]; ATP2B2 (IntAct/BioGRID) [PMID 28514442, 33961781]; B3GAT1 (BioGRID) [PMID 34079125]; BAD (BioGRID) [PMID 21988832]; BET1 (IntAct/BioGRID) [PMID 29568061]; BNIP3L (BioGRID) [PMID 12606722]; BSG (IntAct/BioGRID) [PMID 26186194, 28514442, 33961781, 34709727]; C11orf52 (BioGRID) [PMID 34079125]; CA9 (BioGRID) [PMID 28692057]; CAV1 (BioGRID) [PMID 34079125]; CD83 (IntAct/BioGRID) [PMID 28514442, 33961781]; CDC42 (BioGRID) [PMID 31871319]; CDH1 (BioGRID) [PMID 25468996]; CFTR (IntAct) [PMID 36012204]; CHRNA4 (BioGRID) [PMID 33961781]; CTNNA1 (BioGRID) [PMID 37381005]; CTXN1 (BioGRID) [PMID 33961781].
STEAP3 interacts with CXADR (BioGRID) [PMID 34079125]; DIRAS3 (BioGRID) [PMID 34079125]; DLK1 (IntAct/BioGRID) [PMID 26186194, 28514442]; DNAJC5 (BioGRID) [PMID 33957083]; DNAJC5B (BioGRID) [PMID 33957083]; DPEP1 (IntAct/BioGRID) [PMID 28514442, 33961781]; DPP4 (BioGRID) [PMID 34709727]; EBAG9 (BioGRID) [PMID 34079125]; ENPP6 (IntAct/BioGRID) [PMID 26186194, 28514442, 33961781]; EPHA7 (IntAct/BioGRID) [PMID 35384245]; FAM177A1 (IntAct/BioGRID) [PMID 26186194, 28514442, 33961781]; FGFR2 (IntAct/BioGRID) [PMID 35384245]; FGFR4 (IntAct/BioGRID) [PMID 35384245]; FHIP1B (IntAct) [PMID 34882091]; GARRE1 (BioGRID) [PMID 29395067]; GJA1 (BioGRID) [PMID 34079125]; GJD3 (BioGRID) [PMID 34079125]; H2AP (BioGRID) [PMID 33961781]; HRAS (IntAct/BioGRID) [PMID 30194290, 30442766]; IFITM1 (BioGRID) [PMID 34709727]; IFITM3 (BioGRID) [PMID 34709727]; JTB (BioGRID) [PMID 33961781]; KCNK3 (IntAct) [PMID 36012204]; KIR2DL1 (BioGRID) [PMID 33961781]; KRAS (IntAct/BioGRID) [PMID 30194290, 30442766, 34079125].
STEAP3 interacts with LAMP1 (IntAct/BioGRID) [PMID 29568061, 34079125]; LAMP2 (BioGRID) [PMID 34079125]; LAMP3 (BioGRID) [PMID 34079125]; LAMTOR1 (BioGRID) [PMID 33961781, 34079125]; LCTL (BioGRID) [PMID 33961781]; LMAN1 (BioGRID) [PMID 34079125]; LRRC4C (BioGRID) [PMID 33961781]; LYN (BioGRID) [PMID 34079125]; MARCKS (BioGRID) [PMID 34079125]; MBLAC2 (IntAct/BioGRID) [PMID 28514442, 33961781]; MED29 (BioGRID) [PMID 33961781]; METTL9 (BioGRID) [PMID 33961781]; MRAP2 (IntAct/BioGRID) [PMID 28514442, 33961781]; MRFAP1L1 (BioGRID) [PMID 33961781]; MTDH (BioGRID) [PMID 22199357]; NDUFA4 (BioGRID) [PMID 33961781]; NRAS (IntAct/BioGRID) [PMID 30194290, 30442766, 30639242, 34591642]; NT5E (IntAct/BioGRID) [PMID 26186194, 28514442, 33961781]; NTRK1 (IntAct/BioGRID) [PMID 35384245]; NTRK2 (IntAct/BioGRID) [PMID 35384245]; OCLN (BioGRID) [PMID 34079125]; PARM1 (BioGRID) [PMID 33961781]; PDE2A (BioGRID) [PMID 33087821]; PKMYT1 (BioGRID) [PMID 12606722]; PLEKHA4 (BioGRID) [PMID 31091453].
STEAP3 interacts with PRKACA (BioGRID) [PMID 33957083]; PRKN (BioGRID) [PMID 35256949]; PTGIR (IntAct/BioGRID) [PMID 28514442]; RAB11A (BioGRID) [PMID 34079125, 37232246]; RAB25 (BioGRID) [PMID 37232246]; RAB2A (BioGRID) [PMID 34079125]; RAB35 (BioGRID) [PMID 34079125]; RAB3B (BioGRID) [PMID 34079125]; RAB4A (BioGRID) [PMID 34079125, 37232246]; RAB5A (BioGRID) [PMID 34079125]; RAB5C (BioGRID) [PMID 34079125]; RAB7A (BioGRID) [PMID 34432599]; RAB9A (BioGRID) [PMID 34079125]; RAC1 (BioGRID) [PMID 31871319]; RAC2 (BioGRID) [PMID 31871319]; RAC3 (BioGRID) [PMID 31871319]; RANBP6 (IntAct/BioGRID) [PMID 28514442, 33961781]; RHOA (BioGRID) [PMID 31871319]; RHOB (BioGRID) [PMID 31871319, 34079125]; RHOC (BioGRID) [PMID 31871319]; RHOD (BioGRID) [PMID 31871319]; RHOF (BioGRID) [PMID 31871319]; RHOG (BioGRID) [PMID 31871319]; RHOH (BioGRID) [PMID 31871319]; RHOJ (BioGRID) [PMID 31871319].
STEAP3 interacts with RHOQ (BioGRID) [PMID 31871319]; RHOU (BioGRID) [PMID 31871319]; RHOV (BioGRID) [PMID 31871319]; RND1 (BioGRID) [PMID 31871319]; RND2 (BioGRID) [PMID 31871319]; RND3 (BioGRID) [PMID 31871319]; RNF4 (BioGRID) [PMID 29180619]; RPN1 (BioGRID) [PMID 34079125]; RPRM (BioGRID) [PMID 33961781]; RPS6KA2 (BioGRID) [PMID 31678930]; SAR1A (BioGRID) [PMID 35844135]; SCGB3A1 (BioGRID) [PMID 33961781]; SCN3B (IntAct/BioGRID) [PMID 28514442, 33961781]; SEC63 (BioGRID) [PMID 33961781]; SETD7 (BioGRID) [PMID 21988832]; SLC39A4 (IntAct/BioGRID) [PMID 26186194, 28514442, 33961781]; SNX27 (BioGRID) [PMID 31541095, 34315543]; STX4 (BioGRID) [PMID 34079125]; STX6 (BioGRID) [PMID 34079125]; STX7 (BioGRID) [PMID 34079125]; TEX29 (IntAct/BioGRID) [PMID 26186194, 28514442, 33961781]; TFRC (BioGRID) [PMID 34709727]; TGOLN2 (IntAct/BioGRID) [PMID 29568061]; THY1 (BioGRID) [PMID 33961781]; TIGD5 (IntAct/BioGRID) [PMID 28514442, 33961781].
STEAP3 interacts with TMED10 (BioGRID) [PMID 35271311]; TMED2 (BioGRID) [PMID 35271311]; TMEFF1 (IntAct/BioGRID) [PMID 26186194, 28514442, 33961781]; TMEM17 (IntAct/BioGRID) [PMID 26638075]; TMEM179B (BioGRID) [PMID 33961781]; TMEM216 (IntAct/BioGRID) [PMID 26638075]; TMEM9 (BioGRID) [PMID 33961781]; TMPRSS11B (BioGRID) [PMID 34709727]; TMPRSS4 (BioGRID) [PMID 34709727]; TNFRSF10A (BioGRID) [PMID 33961781]; TNFRSF10C (BioGRID) [PMID 33961781]; TOP3B (BioGRID) [PMID 35748872]; TRIM67 (BioGRID) [PMID 36215168]; TTC21A (IntAct/BioGRID) [PMID 27173435]; TTYH1 (BioGRID) [PMID 33961781]; VAMP3 (BioGRID) [PMID 35271311]; ZFPL1 (BioGRID) [PMID 34079125].